pp2
Homo sapiens, Harmonizome dataset Phosphosite Textmining Biological Term Annotations

Set type: biological term
Association: protein-biological term associations by occurrence of biological term in abstracts of publications describing phosphosite on protein
Measurement: association by text-mining

Genes (111):
KCNN1, MAPT, FYN, RPS6KB1, EZR, YES1, IGF2BP1, CACNA1C, STAT1, PPP2CA, FLOT2, SLC6A4, CREB1, KCNJ4, IKBKB, RAC1, VIL1, DAPP1, PPP1R12A, LYN, CD163L1, MTSS1, OPRD1, PDPK1, MARCKS,
CRYAB, SLC4A1, BCAR1, RPS6KA3, RAF1, AKT1, WAS, PXN, JAK2, G6PD, ADRB2, HCLS1, L1CAM, EPHB1, LCK, EIF4EBP1, JAK1, MPL, DLG4, SYN1, GSK3B, NTRK1, AHR, WASL, MAPK3,
MYL12B, RPS6KB2, PTK2B, RDX, DCC, HCN4, SCN5A, EGFR, PRKCD, FLT4, MAPK1, PRKCI, SDHA, GLRB, STAT5A, PRKD1, SLC24A2, MET, GRIN1, PTK2, SNCA, UGT2B7, KCND3, ITGB3, STAT5B,
BAD, NDUFV2, KCNH2, KCNJ3, OPRK1, ARRB1, PSTPIP1, RPS6, RMDN3, FLOT1, MSN, MAPK14, NOS3, RAB24, DVL2, CTTN, CHRNA7, MMP14, CD46, NFE2L2, ICAM1, GSK3A, SMAD1, HNRNPK, TFRC,
IGF1R, CDC42, CAV1, GRIN2B, CD33, CBL, SRC, SSBP3, PDGFRB, GIT1, STAT3
